Organism: Homo sapiens
Source: Enrichr library Jensen COMPARTMENTS
Set type: proteins located in a subcellular compartment
Resource: http://compartments.jensenlab.org/

Genes (21):
ACP5 CAMP CCR5 CD4 CD8A CSN2 CTSK DST GADD45B IFNG IL18 IL18BP IL18RAP IL1R1 IRAK1 MAPK9 MYD88 STAT4 TBX21 TRAF6 TYK2

Gene list: interleukin-18 receptor complex
